# inositol-3,4,5,6-tetrakisphosphate 1-kinase activity

Organism: Sus scrofa
Source: Gene Ontology annotations
Aspect: molecular function
Evidence codes: IEA electronic annotation

Catalysis of the reaction: 1D-myo-inositol 3,4,5,6-tetrakisphosphate + ATP = 1D-myo-inositol 1,3,4,5,6-pentakisphosphate + ADP + H+.

Genes annotated directly (1):
- ITPK1 (inositol-tetrakisphosphate 1-kinase): enables, IEA

Identifier: GO:0047325
Synonyms: inositol 3,4,5,6-tetrakisphosphate 1-kinase activity
Parent terms: is a inositol tetrakisphosphate kinase activity
